DG(20:2(11Z,14Z)/22:2(13Z,16Z)/0:0)
Homo sapiens, Harmonizome dataset HMDB Metabolites of Enzymes

Link: http://www.hmdb.ca/metabolites/HMDB07436
Set type: metabolite
Association: protein-metabolite associations by manual literature curation
Measurement: association by literature curation

Genes (120):
AGK, AKAP13, ARAF, ARHGAP29, ARHGAP45, ARHGEF2, ARHGEF28, AWAT1, AWAT2, BRAF, CDC42BPA, CDC42BPB, CDC42BPG, CDIPT, CDS1, CDS2, CEL, CHN1, CHN2, CHPT1, CIT, DAGLA, DAGLB, DEF8, DGAT1,
DGAT2, DGAT2L6, DGKA, DGKB, DGKD, DGKE, DGKG, DGKH, DGKI, DGKK, DGKQ, DGKZ, GAL3ST1, GMIP, KSR1, KSR2, LIPC, LIPE, LIPF, LIPG, LPL, MOGAT1, MOGAT2, MOGAT3, MYO9A,
MYO9B, PCYT1A, PDZD8, PGS1, PITPNM1, PLCB1, PLCB2, PLCB3, PLCB4, PLCD1, PLCD3, PLCD4, PLCE1, PLCG1, PLCG2, PLCH1, PLCH2, PLCZ1, PLEKHM1, PLEKHM1P1, PLEKHM3, PLPP1, PLPP2, PLPP3, PNLIP,
PNLIPRP1, PNLIPRP2, PNLIPRP3, PNPLA2, PNPLA3, PNPLA4, PRKCA, PRKCB, PRKCD, PRKCE, PRKCG, PRKCH, PRKCI, PRKCQ, PRKCZ, PRKD1, PRKD2, PRKD3, RACGAP1, RAF1, RAPGEF2, RASGRP1, RASGRP2, RASGRP3, RASGRP4,
RASSF1, RASSF5, ROCK1, ROCK2, SGMS1, SGMS2, SNTG1, STAC, STAC2, STAC3, TNS2, TRPC3, TRPC6, TRPC7, UNC13A, UNC13B, UNC13C, VAV1, VAV2, VAV3
